extracellularly ATP-gated monoatomic cation channel activity
Homo sapiens, Harmonizome dataset GO Molecular Function Annotations 2023

Catalysis of the transmembrane transfer of a cation by a channel that opens when extracellular ATP has been bound by the channel complex or one of its constituent parts. (Gene Ontology, GO_0004931)

Link: http://amigo.geneontology.org/amigo/term/GO:0004931
Set type: molecular function
Association: gene-molecular function associations from curated gene annotations
Measurement: association by literature curation

Genes (7):
- P2RX6 (purinergic receptor P2X 6)
- P2RX4 (purinergic receptor P2X 4)
- P2RX3 (purinergic receptor P2X 3)
- P2RX2 (purinergic receptor P2X 2)
- P2RX5 (purinergic receptor P2X 5)
- P2RX7 (purinergic receptor P2X 7)
- P2RX1 (purinergic receptor P2X 1)
